sinus venosus morphogenesis
Bos taurus, Gene Ontology annotations

The process in which the sinus venosus is generated and organized. The sinus venosus is a heart chamber attached to the atrium on the venous side of the embryonic heart.

Identifier: GO:0003236
Parent terms: is a cardiac chamber morphogenesis; part of sinus venosus development
Aspect: biological process
Evidence codes: IEA electronic annotation

Genes annotated directly (1):
- MESP1 (mesoderm posterior bHLH transcription factor 1): involved in, IEA
